# Leber congenital amaurosis 3

Organism: Homo sapiens
Source: GenCC gene-disease validity submissions

Genes (1):
- SPATA7 (spermatogenesis associated 7): definitive (autosomal recessive, Ambry Genetics); strong (autosomal recessive, Labcorp Genetics (formerly Invitae)) PMID:20104588 PMID:21310915; strong (autosomal recessive, PanelApp Australia) PMID:31908400 PMID:32799588; definitive (autosomal recessive, G2P) PMID:9799089 PMID:19268277

Identifier: MONDO:0011415
